Organism: Mus musculus
Source: Alliance of Genome Resources curated wild-type expression
Aspect: anatomical structure

Genes expressed here (7):
- Tspo (translocator protein): (TS28, immunohistochemistry) PMID:24040265
- Mki67 (antigen identified by monoclonal antibody Ki 67): (TS28, immunohistochemistry) PMID:21624358
- Cdh1 (cadherin 1): (TS28, immunohistochemistry) PMID:25968320
- Trp63 (transformation related protein 63): (TS28, immunohistochemistry) PMID:21624358
- Dnmt1 (DNA methyltransferase 1): (TS28, RNA in situ)
- Nkx3-1 (NK3 homeobox 1): (TS28, knock-in reporter) PMID:23813564; (TS28, RNA in situ) PMID:10215624
- Kdm1a (lysine (K)-specific demethylase 1A): (TS28, RNA in situ)

Further genes annotated to more specific terms (1):
- Krt14 (keratin 14)

Structure: lateral prostatic epithelium
Identifier: EMAPA:29824
Parent terms: part of lateral prostate gland; part of prostate epithelium
Child terms with annotated genes: basal epithelium of lateral prostate (4)
